Organism: Mus musculus
Source: Enrichr library MGI Mammalian Phenotype 2017
Set type: genes associated with a phenotype

Genes (45):
Pigl, Arid3a, Apbb2, Atp5f1e, Denr, Gjb3, Katnb1, Ctr9, Nxn, Cox5b, Dnajc8, Daam1, Pold3, Gpx3, Exosc9, Atxn10, Pccb, Cnnm2, Kif3b, Scx, Scrib, Mbd6, Dpf2, Mcu, Rnf10,
Kctd15, Epas1, Fgf15, Dpm1, Rnf20, Dcc, Psph, Mtf1, Usp22, Pam16, Pdcd2, Dbn1, Fzd3, Rab23, Ggnbp2, Lgi4, Ctdsp2, Duoxa2, Rsf1, Dhodh

Set: MP:0013294 prenatal lethality prior to heart atrial septation
